TRIB3 (tribbles pseudokinase 3)
Homo sapiens, TransmiR v3, ChIP-seq

Level 1: binding at a predicted promoter (42):
- hsa-mir-11401
- hsa-mir-1185-1
- hsa-mir-1185-2
- hsa-mir-12119
- hsa-mir-1284
- hsa-mir-1303
- hsa-mir-153-2
- hsa-mir-3122
- hsa-mir-3145
- hsa-mir-3189
- hsa-mir-3610
- hsa-mir-3614
- hsa-mir-3649
- hsa-mir-381
- hsa-mir-3929
- hsa-mir-3976
- hsa-mir-4312
- hsa-mir-4516
- hsa-mir-4672
- hsa-mir-4678
- hsa-mir-4718
- hsa-mir-4747
- hsa-mir-4779
- hsa-mir-487b
- hsa-mir-5089
- hsa-mir-5187
- hsa-mir-539
- hsa-mir-544a
- hsa-mir-548ae-1
- hsa-mir-548h-5
- hsa-mir-548v
- hsa-mir-595
- hsa-mir-613
- hsa-mir-635
- hsa-mir-6508
- hsa-mir-655
- hsa-mir-6715b
- hsa-mir-6728
- hsa-mir-6738
- hsa-mir-6745
- hsa-mir-7850
- hsa-mir-889

Level 2: binding at a promoter supported by high-throughput data (9):
hsa-mir-3128 hsa-mir-33b hsa-mir-3651 hsa-mir-3664 hsa-mir-616 hsa-mir-6735 hsa-mir-6758 hsa-mir-6761 hsa-mir-6777
